Organism: Homo sapiens
Source: Harmonizome dataset DisGeNET Gene-Disease Associations
Set type: disease
Association: gene-disease associations curated from genetic association studies
Measurement: genetic association by data aggregation from genome-wide association and other genetic association studies

Genes (7):
- MKKS (MKKS centrosomal shuttling protein)
- WT1 (WT1 transcription factor)
- MKS1 (MKS transition zone complex subunit 1)
- BBS4 (Bardet-Biedl syndrome 4)
- DYNC2LI1 (dynein cytoplasmic 2 light intermediate chain 1)
- BBS2 (Bardet-Biedl syndrome 2)
- GLI3 (GLI family zinc finger 3)

Gene set: Hydrometrocolpos
Hydrometrocolpos is an accumulation of uterine and vaginal secretions as well as menstrual blood in the uterus and vagina. (Human Phenotype Ontology, HP_0030010)
Link: https://www.disgenet.org/browser/0/1/0/C0269209
